# Tranexamic Acid Action Pathway

Organism: Rattus norvegicus
Source: PathWhiz, Enrichment Map gene sets
Note: members projected from human orthologs

Genes (18):
Col1a1, F10, F12, F13a1, F13b, F2, F3, F7, F8, F9, Fga, Fgb, Fgg, Ggcx, Klkb1, Plat, Plg, Vkorc1

Identifier: PW000309
